# chemical compound accumulation: increased (spermine)

Organism: Saccharomyces cerevisiae S288C
Source: Saccharomyces Genome Database phenotype annotations

Genes whose perturbation gives this phenotype (2):
- ERG6 (sterol 24-C-methyltransferase): null, classical genetics, catechol (1.6mg/ml), 2.14-fold increase in the levels of spermine in the null mutant compared to a 4.35-fold decrease in  PMID:38450166
- SPE4 (spermine synthase): overexpression, classical genetics PMID:9573363

Parent terms: is a chemical compound accumulation: increased
